Organism: Homo sapiens
Source: miEAA, miRBase Seed family mature

microRNAs (1):
- hsa-miR-4312

microRNA set: GCCUUGU
